# PMC3145766-pone.0022856.s007.xlsx-Down-reg-overrep-bp-BINGO-Unnamed 30

Organism: Homo sapiens
Source: Enrichr library Rummagene signatures
Set type: gene sets mined from supplementary tables of open-access papers
Resource: https://rummagene.com/

Labelled down (10):
MRPL50 SMO RCC2 SPTLC1 PTGS2 NASP RPUSD4 CDH6 CCDC138 DKC1

Study: PMC3145766
